# retromer-mediated pathway

Organism: Homo sapiens
Source: Rat Genome Database Pathway Ontology annotations
Evidence codes: TAS traceable author statement

The retromer complex is an important system for the selective cargo sorting for the endosome export pathways, primarily via the retrograde, but also the recycling pathway.

Genes annotated directly (19):
- WASHC1 (WASH complex subunit 1): TAS PMID:25619244
- DNAJC13 (DnaJ heat shock protein family (Hsp40) member C13): TAS PMID:25619244; TAS PMID:25701813
- ANKRD27 (ankyrin repeat domain 27): TAS PMID:25619244
- WASHC3 (WASH complex subunit 3): TAS PMID:25619244
- SNX2 (sorting nexin 2): TAS PMID:25619244
- SNX6 (sorting nexin 6): TAS PMID:25619244
- VPS26A (VPS26 retromer complex component A): TAS PMID:25619244
- SNX3 (sorting nexin 3): TAS PMID:25619244
- EHD1 (EH domain containing 1): TAS PMID:25619244
- VPS35 (VPS35 retromer complex component): TAS PMID:25619244; TAS PMID:25701813
- WASHC2A (WASH complex subunit 2A): TAS PMID:25619244
- WASHC4 (WASH complex subunit 4): TAS PMID:25619244
- TBC1D5 (TBC1 domain family member 5): TAS PMID:25619244
- SNX27 (sorting nexin 27): TAS PMID:25619244
- SNX5 (sorting nexin 5): TAS PMID:25619244
- VPS26B (VPS26 retromer complex component B): TAS PMID:25619244
- VPS29 (VPS29 retromer complex component): TAS PMID:25619244
- SNX1 (sorting nexin 1): TAS PMID:25619244
- WASHC5 (WASH complex subunit 5): TAS PMID:25619244

Identifier: PW:0002430
Parent terms: is a endosomal sorting pathway; part of endosome export pathway
Child terms with annotated genes: altered retromer-mediated pathway (2)
